Organism: Homo sapiens
Source: Harmonizome dataset GO Biological Process Annotations 2023
Set type: biological process
Association: gene-biological process associations from curated gene annotations
Measurement: association by literature curation

Genes (15):
BOLA2, BOLA3, CIAO1, CIAO2A, CIAO2B, CISD1, CISD3, GLRX3, GLRX5, ISCA1, ISCA2, LTO1, MAGEF1, MMS19, YAE1

Gene set: protein maturation by iron-sulfur cluster transfer
Link: http://amigo.geneontology.org/amigo/term/GO_0097428
